# GO0033555 multicellular organismal response to stress

Organism: Homo sapiens
Source: miEAA, miRWalk GO mature

microRNAs (32):
- hsa-miR-1-3p
- hsa-miR-103a-3p
- hsa-mir-106a
- hsa-mir-106b
- hsa-miR-106b-5p
- hsa-miR-107
- hsa-miR-141-3p
- hsa-miR-144-3p
- hsa-miR-17-5p
- hsa-miR-181b-5p
- hsa-miR-18a-5p
- hsa-miR-193b-3p
- hsa-miR-19a-3p
- hsa-miR-19b-3p
- hsa-miR-20a-5p
- hsa-miR-21-5p
- hsa-miR-214-3p
- hsa-miR-216a-5p
- hsa-miR-217-5p
- hsa-miR-22-3p
- hsa-miR-221-3p
- hsa-miR-222-3p
- hsa-miR-23a-3p
- hsa-miR-23b-3p
- hsa-miR-26a-5p
- hsa-miR-29a-3p
- hsa-miR-29b-3p
- hsa-miR-494-3p
- hsa-miR-519a-3p
- hsa-miR-519c-3p
- hsa-miR-519d-3p
- hsa-miR-93-5p
